Meiotic Prophase Fetal Germ Cell Fetal Gonad Human
Homo sapiens, Enrichr library CellMarker 2024

Set type: marker genes of a cell type
Resource: http://bio-bigdata.hrbmu.edu.cn/CellMarker/

Genes (1049):
ZNF655, ARIH2, ZCWPW1, CRYBG3, ALG13, CCDC181, GLCCI1, BTBD10, KMT2E, PPP1R2, BCAP29, CSTF3, TRMT1L, VCX2, DRC9, UBE2B, PSMA8, SOCS7, INTS6, PTK2, ITGAV, JOSD2, DDX4, LRSAM1, LUZP1,
USP47, DR1, KCNA3, NFS1, PCNX4, EFCAB7, CFAP36, FAM228B, ARHGAP5, MAP3K2, PTPN13, ZNF441, TSPYL2, LYPD4, ZNF185, FLYWCH2, ABCA5, NKAP, TRIM4, ZWINT, B2M, CFAP300, ARL1, DMRTC2, AGO3,
RBM44, DENND1B, TRIM54, AFTPH, HFM1, MAGEB3, CCDC15, HYDIN, IL13RA2, LATS1, IL13RA1, HERC1, SPINT2, EYA3, GKAP1, KDM5B, MERTK, SNTB2, CEP63, EFCAB13, LDOC1, TEX264, UBE2E3, DMRTB1, RBM15,
ZNF563, EMC2, METAP2, TACC1, RTCA, NFAT5, TANK, MXI1, SH3RF1, MYEF2, SLC25A4, ZRANB2, UBE2D4, ILKAP, PARD6B, ZNF681, MAPK10, MGAM, KDM2A, B3GALNT2, NKTR, ZBTB35, LHX8, ZPBP2, TIPE3,
WDR31, ASZ1, NT5DC2, C1D, GCNA, DYDC2, PTPDC1, LMLN, USP6, MED13L, ATF1, ANKIB1, YTHDF2, SH3GLB1, SNX9, BBS4, GABRB2, FAM117A, RNF32, RAD51C, BEND2, PLEKHF2, RSRP1, SPA17, SOX30,
MAJIN, CCDC186, TRAFD1, URI1, ZNF280C, PRSS50, VRK1, PNRC1, RNF157, ZMYM5, TCEAL6, HIPK1, MBD1, SYCP3, ATOSA, ZNF800, GLCE, VPS35, OTUD6A, ACER3, POLN, YTHDC2, CPSF3, FOXK1, ANKRD7,
BTBD18, C5, ATP6AP1, THAP10, CALR3, ZNF473, LCORL, ANKRD31, SLC9B1, CREBRF, MTRES1, DSEL, ADNP2, FOXM1, HECTD2, KIF21A, RNF6, EFCAB5, RAB28, FAM217B, PHLPP1, CCDC92, KLF5, MAEL, ORC4,
SLC39A6, TP53TG3D, CYP19A1, MLLT10, CSMD3, ALDH3A2, M1AP, CCDC7, ARHGAP21, IQUB, FRA10AC1, VEZF1, ARMC8, TEX101, SESN1, ZC3H11A, VPS13C, RAD9B, NCOA5, PAX9, PAX6, SPOPL, SLC38A2, CEP83, FBXO43,
NUP214, PATE2, GIT2, ROCK2, DNAJC27, FCHO2, H1-4, CCDC73, TAF12, ABCC9, MAPDA, LCOR, MFN1, NECTIN3, MACF1, KRIT1, SWT1, RAD17, ZKSCAN2, NRIP3, NOTCH2, CCDC18, MEF2A, PLEKHA3, SNX13,
CSAD, DMC1, FBXO25, CNTRL, TOPAZ1, PGRMC1, ITPRID2, FAM9B, PHKB, SKIDA1, NEK9, LACC1, LAMTOR3, USP37, GIGYF2, XK, PRPF39, TEX14, GARNL3, RRAGB, ADAD1, POLI, ZHX1, GPAT2, ARHGAP9,
DRC8, DUS1L, RAD21L1, PDPK1, SENP7, TCTN1, HERC5, SATB1, BRD2, CCSER2, DIP2A, ZDHHC17, IFIT5, LRRIQ3, MEIOC, USP20, RBBP8, GLRX3, FAM107B, GOLGA1, FH, SPESP1, ZIC4, CTCFL, EPM2AIP1,
VPS37A, LRRC41, IFT57, DMXL2, L3MBTL1, CSPP1, NR3C1, RTN4, ULK2, GSAP, HOXD1, TRAF3, TMEM42, DNAJA4, PAK1, DCAF10, H2BC1, HSPA2, UPB1, SUGP2, CHMP2B, NBPF10, MED13, SPAG6, RABL2A,
VAPA, PHLPP2, DGKE, SUCO, GNPDA2, ADAD2, STX18, MORN2, HDGFL3, AASS, KIAA0753, FARP2, TSPYL5, ITSN2, TEX30, SPATA22, STX16, LRRC34, ITGB3BP, BUD23, TMEM116, ZFAND5, SYCE2, ERCC4, CFAP276,
RHOXF1, IFIH1, PRPF18, COX8C, SRR, DNAJB9, SCML2, CRY1, MTMR12, IFT88, CDK12, AK7, DECR1, TMED2, NUP210, ALDH1A2, NECAB1, ARFGAP3, FAM229B, ACSS2, ACVR2A, KNL1, PAWR, LRP11, DNAL1,
LNPK, PHF7, TBC1D28, MACO1, RASA2, SCAF4, CKAP5, SYNGR4, CDKL2, UNC119B, NIPBL, HINT3, SYCE3, IARS1, SPDYA, TEX11, RPS6KA6, LCMT2, ATL1, PIGK, HINFP, LRCH2, AGBL4, PHOSPHO2, CLTCL1,
NCAPH, ORMDL1, TMEM225B, MSL1, MTMR6, ZER1, ZNF433, HSF2, ANKRD42, NR2F1, RASA1, CIPC, KIAA1586, TERB2, CDC45, NUDT21, MACROH2A1, CCDC172, STRIP2, FSD1L, KASH5, FBXO11, WDR3, ANKRD50, ZMAT1,
CCDC158, H2AC1, CD46, HLTF, PEX3, PHTF1, FBXL20, ZNF318, NUF2, ZNF398, RNF103, KIF1A, CDIP1, AURKC, TUBA3E, YBEY, DYDC1, DZIP3, SLCO6A1, ATPAF2, TSC22D2, CYSTM1, MOV10L1, RPA4, DNAH12,
RNFT1, TEX15, ZFC3H1, TC2N, APIP, HIRIP3, BRD8, PEDS1, HMOX2, UBASH3A, RCN2, NAA20, BMPR2, ME2, HLA-B, ADGRG6, TRIM44, NF1, UIMC1, MEI1, FBXL5, DPEP1, ATF7IP2, TRIM23, ADSS2,
TRIP13, RICTOR, CNTD1, FBXO15, HIGD1A, TAOK1, UFL1, SPART, NOL8, ARV1, RGS22, COG6, TIGD6, STAU1, PPP1R36, PRDM9, PNPLA4, RWDD2B, CTNNB1, MAP10, FKBP2, TEPSIN, RALGPS2, TMEM80, PBX3,
TBC1D19, MTDH, DLX5, OSBPL11, UBE3A, POMC, PGR, PDIK1L, ZDHHC13, TUBE1, CPLANE1, SETD9, RBM4B, RUNDC3B, ADSS1, ZBTB18, NHS, ZNF541, CIP2A, ERGIC3, TM2D1, IFT38, FNIP1, CCNE2, BCAP31,
VPS45, MEX3C, TERF2IP, LIMK2, ZCWPW2, ASAP1, ZFR, LIN7B, THAP7, CEP120, TRMU, RNF167, TUBGCP3, ACBD3, DPEP3, ARMCX5-GPRASP2, PTPN4, ZNF606, RNF19B, POT1, SYNJ1, DNAJB11, INCA1, GPAA1, WDSUB1,
DNAH7, DDAH1, KLHL8, REC114, TAFAZZIN, TMEM263, TBC1D15, SLC9A6, MARK1, N4BP2L2, POLR2D, SEC24A, SIMC1, SYCP1, FEZ1, STK17B, NPC2, ZFP91, SAMD15, MFN2, CAMSAP1, PHIP, PITX2, H4C9, ADGRL2,
GLE1, PYCR2, LCA5L, RNF182, RNF138, CTSF, CD55, SPO11, SCEL, PDHA1, DNAAF8, BOC, ADARB1, PIH1D2, LEAP2, AP1S2, WDR47, SMC1B, TCP11, EBAG9, SH3GL1, NDFIP2, CFL2, TCF12, ARFRP1,
WASF1, PCF11, TERF1, TRAPPC6B, CUTC, CEP250, UFD1, KDM4D, FTCD, DMXL1, MED31, BBOF1, STT3A, MEIOB, PHLDB1, PON3, SLF1, VCX, KHDC1, MYDGF, GPBP1, IFT122, ARL4A, CYP11A1, IST1,
CFAP210, RNF212, SMG1, ACTR3, GNAS, EAF2, RIC8A, ZNF595, ASH1L, YEATS4, RNF19A, WARS1, STARD6, TPTE, DNAJC21, GTF3C3, BMP2K, ANKRD62, BTG3, KRABD1, NUFIP2, KIF18A, ENKD1, PXT1, DYNLT2B,
PHF21A, COG4, LPGAT1, LRRC40, DENND5B, SNX16, LDHC, CRAMP1, UAP1, CCDC121, METTL14, SLC25A14, FKBP6, GABPB1, ZNF664, GSKIP, OTULINL, LYRM9, CAND1, BAZ1A, CT47B1, FANCI, RAB5B, ARL6, FXR2,
CCT6B, MMS22L, MORC2, GPHRA, ARHGAP20, OTULIN, PSMD10, RANBP6, ZBED11, ZCCHC9, PPME1, CCNJ, ZNF622, CCDC93, HPRT1, SYDE2, AK4, RBM41, DHX29, DCK, MAP7, MSH4, KLF10, TCEAL1, MCMDC2,
TBP, ZNF620, TENT4A, MEIKIN, CNTLN, RIBC2, ZNF711, UBE2Q1, EVI5, ARID4B, CHIC2, KLHDC1, TEX12, ZNF136, ATP11B, SMAD4, SETD2, CEP350, CENPU, AK9, TDRD5, HSF2BP, ESCO2, SYCP2, VPS29,
TMEM175, MTX2, SAP30, UBE2F, AK1, ID2, FAM9C, HCRTR1, ZBTB11, PAGE2B, CETN3, INTS14, PLS1, FBXO3, TASOR2, TMEM70, UCHL5, EP400, VPS26A, MXD1, DNAJC10, PPM1F, MAD2L1, ABHD5, RABGAP1,
EPS15, PAPOLG, CD58, HYCC1, PIK3C2A, PHF8, MBOAT2, PIK3R3, FAM228A, CENPP, TMEM98, JAK2, LRRC36, HDAC6, VCX3A, SLC35F5, TXLNA, KIF5B, COA5, ZNF92, TSPYL6, MED7, PCID2, HSPA14, TMEM64,
BRD1, SKAP1, DCAF4L1, MYO3A, YY2, PPP1R12B, CCNB3, FSIP2, TMX4, BTAF1, AGPS, COLEC11, TEX19, PPP1R16A, PARP6, DECR2, PPP4R4, PLK2, CFAP70, VPS13A, NBPF8, CNKSR2, USP9X, ZPBP, ZNF445,
EIF1B, SHCBP1L, TMEM108, DZIP1, KDM6A, TM2D3, POMT1, TUBA3D, MARK3, USP42, FBRS, UBE2W, FAM50B, RTL5, FBXO38, PIGH, CLNS1A, PRSS21, ELOVL1, NKIRAS1, TERB1, LZTFL1, PTBP2, SYPL1, CHD9,
ART3, LRPAP1, IRF4, ZNF652, FBXW7, DDHD2, LYRM1, DEUP1, GPR137C, HERC2, ZFYVE16, FAM135A, CCDC42, CDC42SE2, RBL2, SRP9, GOLGA7, NOTCH2NLA, P4HA2, DNAJC1, HCFC2, MYCBPAP, GINS2, HOXC9, YJEFN3,
PAGE5, TAF4B, MLF1, SPCS1, ITCH, LRRC49, PRIM1, CCDC66, HOXD8, FBXL3, SORT1, NSRP1, CCDC152, CCDC83, TMF1, ZCCHC7, KCTD19, ZNF410, DUT, LRRFIP2, WNK1, TASOR, ZCCHC17, NSD2, CLGN,
ZNF43, DNAH14, KIF20B, SLC4A1AP, SOS2, SNAPC1, CCDC150, DNALI1, SELENOT, RP2, CDKN2C, VCX3B, FZD3, MSL3, SLMAP, MATCAP2, GALNS, BRME1, NAA35, HDAC2, ERCC3, SMDT1, PIP5K1A, ADD1, HOOK1,
FHIP1A, SCRN3, RAVER2, TMEM107, RBM46, TMCO1, MBTPS2, CUL4B, UBA6, ATAD2B, GATM, BBS7, OSBPL8, PRAME, RNF212B, ARPC5, SHOC1, TDRD6, RBM27, MPHOSPH6, CUL3, CCDC136, TESMIN, RAB3IP, THAP12,
SMC3, NGLY1, CHAF1A, USP40, TAPT1, IFT54, KIFAP3, DRG2, URGCP, ZNF346, SLC26A7, UBLCP1, PTPMT1, NUP210L, IMPACT, RC3H1, CDC42SE1, LRRC27, TUBA3C, SLC25A31, SEC24B, STK31, TBR1, NDUFB6, KLHL5,
SMIM14, CCNB1IP1, HSPA4L, IQCB1, MNS1, PI4KA, ZNF76, BRWD1, BBIP1, FBXO47, LSS, REL, DAZL, SENP6, KRCC1, TRIP12, STRADB, SOHLH1, GTF2H1, CDKL3, PHYHIPL, WDR37, JMJD1C, SGO2, PAGE2,
TDRD9, SNAP91, THAP2, MORC1, RAB43, DHX40, NHLRC3, XKR9, PPP2R3C, CISD2, PEG3, PIGP, HESX1, CCDC82, SPDL1, FMR1, RAD51AP2, DEPDC1, JADE3, CCDC28A, SPAG16, CDK13, PPIL6, TIPARP, RANBP17,
GLIPR1L2, PDCD4, KLHL20, IHO1, FANCL, FAM169A, ASF1B, NSUN7, LYST, IFT81, ZDHHC4, ZNF280B, PPP4R3A, OFD1, PRKACB, SCCPDH, TRAPPC8, BUB1, HYLS1, BBS10, CIAPIN1, TCEANC2, DNAAF9, SLC35G2, PRPF40A,
FAM114A2, PAXBP1, PFN4, CHCT1, FAM204A, EID3, DGAT2, MCUB, BOLL, EZH2, UVSSA, NEK4, ANKRD36, DLX6, ASIC2, RPS6KA3, RAE1, S100PBP, ZMYM2, CCDC88A, PDE6D, CCDC112, RB1, HORMAD1, CCDC122,
MED14, GPHRB, PJA2, MBIP, HORMAD2, PFN2, ANKRD28, SEC11A, TBCCD1, RNASEH2B, SYCE1, SEC22C, LZIC, OXCT1, UNC50, ANKRD12, AJUBA, TMEM17, FAR1, SENP1, FBXO4, ARID2, PPP1R13B, PAIP1
